syntaxin-1 binding
Caenorhabditis elegans, Gene Ontology annotations

Binding to a syntaxin-1 SNAP receptor.

Identifier: GO:0017075
Parent terms: is a syntaxin binding
Aspect: molecular function
Evidence codes: IBA biological aspect of ancestor

Genes annotated directly (1):
- unc-13 (Phorbol ester/diacylglycerol-binding protein unc-13;Protein kinase C): enables, IBA
